Organism: Caenorhabditis elegans
Source: WormBase phenotype annotations

Genes whose perturbation gives this phenotype (24):
- cul-1 (Cullin-1): (RNAi) WBPaper00054824
- gld-1 (Female germline-specific tumor suppressor gld-1): (allele) WBPaper00035201; (RNAi) WBPaper00025000; (RNAi) WBPaper00005966; 1 more
- fog-3 (Anti-proliferative protein domain-containing protein): (RNAi) WBPaper00025000
- smo-1 (Small ubiquitin-related modifier): (allele) WBPaper00035491
- puf-7 (Pumilio domain-containing protein 7): (RNAi) WBPaper00029045
- ccpp-1 (Cytosolic carboxypeptidase 1): (allele) WBPaper00031689
- K12C11.1 (Peptidase M24 domain-containing protein;Xaa-Pro dipeptidase): (allele) WBPaper00035491
- F46A9.15: (allele) WBPaper00054824
- ces-2 (Transcription factor ces-2): (allele) WBPaper00031670
- eat-6 (Sodium/potassium-transporting ATPase subunit alpha): (allele) WBPaper00031996
- puf-6 (Pumilio domain-containing protein 6): (RNAi) WBPaper00029045
- tac-1 (Transforming acid coiled-coil-containing protein 1): (RNAi) WBPaper00006059
- C37A2.t1 (tRNA-Cys): (RNAi) WBPaper00035201
- skr-2 (Skp1-related protein): (allele) WBPaper00054824
- glp-1 (glp-1/Notch intracellular domain): (RNAi) WBPaper00025235
- prom-1 (FBXO47 ARM repeats region domain-containing protein): (allele) WBPaper00054824
- cil-2: (allele) WBPaper00031689
- cye-1 (G1/S-specific cyclin-E): (RNAi) WBPaper00035201
- puf-5 (Pumilio domain-containing protein 5): (RNAi) WBPaper00029045
- cil-3: (allele) WBPaper00031689
- dnj-11 (DnaJ homolog subfamily C member 2): (allele) WBPaper00031670
- inpp-5K (Inositol polyphosphate 5-phosphatase): (allele) WBPaper00031689
- lin-12 (lin-12/Notch intracellular domain): (allele) WBPaper00036106
- vab-1 (Ephrin receptor 1): (allele) WBPaper00035407

Phenotype: protein expression ectopic
Any variation that results in the cellular expression of a protein in cells/tissues, that is otherwise not observed in control animals.
Identifier: WBPhenotype:0001409
Parent terms: is a pattern protein expression variant
